Organism: Homo sapiens
Source: DGIdb

Targets (14):
- FEN1 (flap structure-specific endonuclease 1): DTC
- L3MBTL1 (L3MBTL histone methyl-lysine binding protein 1): DTC
- SLC5A7 (solute carrier family 5 member 7): DTC
- POLH (DNA polymerase eta): DTC
- PKM (pyruvate kinase M1/2): DTC
- POLI (DNA polymerase iota): DTC
- EHMT2 (euchromatic histone lysine methyltransferase 2): DTC
- TDP1 (tyrosyl-DNA phosphodiesterase 1): DTC
- BAZ2B (bromodomain adjacent to zinc finger domain 2B): DTC
- APEX1 (apurinic/apyrimidinic endodeoxyribonuclease 1): DTC
- MAPT (microtubule associated protein tau): DTC
- ATXN2 (ataxin 2): DTC
- POLK (DNA polymerase kappa): DTC
- KDM4A (lysine demethylase 4A): DTC

Compound: ERBSTATIN
